Term: myelomonocytic leukemia cell
Species: Mus musculus
Database: TISSUES (Jensen lab), knowledge channel; confidence from 1 to 5
Description: One of the more common types of acute myelogenous leukemia, characterized by both malignant monocytes and myeloblasts; it usually affects middle aged to older adults.
Identifier: BTO:0002510
Parent terms: is a leukemia cell
Aspect: BrendaTissueOBO

Genes annotated directly (1):
- Ncf2 (neutrophil cytosolic factor 2): confidence 4, UniProtKB-RC
